RRP15 (Homo sapiens): relations recorded in MSigDB transcription factor motif sets

RRP15 has its expression controlled by ARNT; ELK1; MYC; NF1.